Organism: Homo sapiens
Source: Probes & Drugs

Targets (6):
- ALDH1A1 (aldehyde dehydrogenase 1 family member A1): biochemical pActivity 6.6
- KMT2A (lysine methyltransferase 2A): biochemical pActivity 5.15
- L3MBTL1 (L3MBTL histone methyl-lysine binding protein 1): biochemical pActivity 4.45
- MAPT (microtubule associated protein tau): biochemical pActivity 4.75
- MEN1 (menin 1): biochemical pActivity 5.15
- RORC (RAR related orphan receptor C): biochemical pActivity 4.45

Compound: PD233693
